Set: pronephric glomerulus development (GO:0039021)
Species: Danio rerio
Database: FishEnrichr library GO Biological Process GeneRIF Predicted zscore
Set type: genes predicted for the term from their co-expression with genes already linked to it

Genes (89):
- akap12b (A-kinase anchoring protein 12b)
- amotl2a (angiomotin like 2a)
- apela (apelin receptor early endogenous ligand)
- arf1 (ARF GTPase 1)
- asb11 (ankyrin repeat and SOCS box containing 11)
- bmp2b (bone morphogenetic protein 2b)
- brd2a (bromodomain containing 2a)
- ccnd1 (cyclin D1)
- ccne1 (cyclin E1)
- cdc25b (cell division cycle 25B)
- cdk9 (cyclin dependent kinase 9)
- cdt1 (chromatin licensing and DNA replication factor 1)
- cenpw (centromere protein W)
- cnot8 (CCR4-NOT transcription complex, subunit 8)
- crabp2b (cellular retinoic acid binding protein 2, b)
- ctcf (CCCTC-binding factor (zinc finger protein))
- ctnna1 (catenin alpha 1)
- cxcl18b (chemokine (C-X-C motif) ligand 18b)
- cxcr4a (C-X-C motif chemokine receptor 4a)
- cyp26a1 (cytochrome P450 family 26 subfamily A member 1)
- ddx27 (DEAD-box helicase 27)
- ddx39ab (DExD-box helicase 39Ab)
- dkc1 (dyskerin pseudouridine synthase 1)
- dvl2 (dishevelled segment polarity protein 2)
- eif4ebp3l (eukaryotic translation initiation factor 4E binding protein 3, like)
- elavl1a (ELAV like RNA binding protein 1a)
- esco2 (establishment of sister chromatid cohesion N-acetyltransferase 2)
- ezh2 (enhancer of zeste 2 polycomb repressive complex 2 subunit)
- fbl (fibrillarin rRNA 2'-O-methyltransferase)
- foxc1b (forkhead box C1b)
- foxh1 (forkhead box H1)
- foxi1 (forkhead box i1)
- gata5 (GATA binding protein 5)
- gdf3 (growth differentiation factor 3)
- gna13b (G protein subunit alpha 13b)
- gpc4 (glypican 4)
- gspt1l (G1 to S phase transition 1, like)
- hcfc1a (host cell factor C1a)
- hdac1 (histone deacetylase 1)
- her1 (hairy-related 1)
- her7 (hairy and enhancer of split related-7)
- id1 (inhibitor of DNA binding 1, HLH protein)
- itga5 (integrin subunit alpha 5)
- jdp2b (Jun dimerization protein 2b)
- kri1 (KRI1 homolog)
- lbr (lamin B receptor)
- lpar2b (lysophosphatidic acid receptor 2b)
- mapk14a (mitogen-activated protein kinase 14a)
- mych (myelocytomatosis oncogene homolog)
- ncaph (non-SMC condensin I complex, subunit H)
- nipblb (NIPBL cohesin loading factor b)
- nolc1 (nucleolar and coiled-body phosphoprotein 1)
- nucleolin (nucleolin multifunctional protein)
- pard6gb (par-6 family cell polarity regulator gamma b)
- pcna (proliferating cell nuclear antigen)
- pip5k1aa (phosphatidylinositol-4-phosphate 5-kinase, type I, alpha, a)
- plrg1 (pleiotropic regulator 1)
- pou5f3 (POU domain, class 5, transcription factor 3)
- ptbp1a (polypyrimidine tract binding protein 1a)
- ror2 (receptor tyrosine kinase-like orphan receptor 2)
- ruvbl2 (RuvB-like AAA ATPase 2)
- sae1 (SUMO1 activating enzyme subunit 1)
- sall4 (spalt-like transcription factor 4)
- sfrp1a (secreted frizzled-related protein 1a)
- slc16a1b (solute carrier family 16 member 1b)
- slc43a1a (solute carrier family 43 member 1a)
- smad5 (SMAD family member 5)
- smarca4a (SWI/SNF related BAF chromatin remodeling complex subunit ATPase 4a)
- smo (smoothened, frizzled class receptor)
- snai1a (snail family zinc finger 1a)
- snu13b (SNU13 homolog, small nuclear ribonucleoprotein b (U4/U6.U5))
- snw1 (SNW domain containing 1)
- sox19a (SRY-box transcription factor 19a)
- sox3 (SRY-box transcription factor 3)
- sp5l (Sp5 transcription factor-like)
- spry4 (sprouty homolog 4 (Drosophila))
- ssrp1a (structure specific recognition protein 1a)
- stm (starmaker)
- tbx16 (T-box transcription factor 16)
- tdgf1 (teratocarcinoma-derived growth factor 1)
- tor1 (torsin family 1)
- ttk (ttk protein kinase)
- vangl2 (VANGL planar cell polarity protein 2)
- vgll4l (vestigial like 4 like)
- vox (ventral homeobox)
- vrtn (vertebrae development associated)
- wls (Wnt ligand secretion mediator)
- yap1 (Yes1 associated transcriptional regulator)
- ybx1 (Y box binding protein 1)
